# CTCFL (CCCTC-binding factor like) (part 2 of 4)

Organism: Homo sapiens
Source: TFLink, small- and large-scale evidence

Targets, continued:
CEP164, EFR3B, POLR2M, DRC9, DSG2, POMZP3, LRFN2, BMP8B, BTAF1, INTS5, TRAPPC8, C11orf24, CCDC121, TMT1B, GLIS3, MPPED2, SNPH, SH3PXD2A, SPICE1, PRDM16, TNFRSF13C, AKTIP, LRRC61, EXOC7, CNTRL,
BBS5, RBM3, ACSF3, ZBTB25, RASGRP2, ACOT13, CELSR3, MTMR12, CA2, VIRMA, IFNLR1, CPTP, LSM3, IGF2R, APOBEC3G, ACIN1, ANKRD28, DMRT2, MANF, ADAMTS14, TUBB2A, ASAP3, CHST12, ZDHHC14, MRNIP,
GINM1, ZNF420, GUSB, DKC1, ARL2BP, FUT5, DYNC2LI1, ADRA2B, TACO1, SLC25A48, RPL24, USP1, DNAJC28, NOB1, RBBP8NL, KSR2, PCBD1, DCBLD1, MTMR14, NUDT19, EID1, TBL2, NUMB, GDF11, PDE4D,
UNKL, UBQLN1, PLAGL1, ASXL1, ANK3, PRH1, RAPGEF5, CCDC191, BMP6, METTL25, PDS5A, SHISA6, TRAV20, ZNG1B, NPC1L1, FAM229A, HDIP1, DYNC1LI1, PDLIM7, KAT14, NID1, NRAS, CSGALNACT2, QSER1, PSTPIP2,
SPAG8, CPAP, NSUN2, GTPBP8, TAOK2, PELP1, SH3BP5, WT1, TMEM163, CACUL1, FKBP11, PPM1F, ERCC6, EOLA2, TREX2, BBS7, ARHGEF17, FXYD5, ZFP82, ZNFX1, PLCXD2, SSC4D, POM121, DYNC1I2, RELA,
EPHA6, ABCA5, CCDC112, CNOT7, ISG15, CASTOR1, SLC7A2, RTL6, NKX6-1, TRIP12, RAB13, ZNF582, BACH2, CERCAM, TMEM114, PSTPIP1, PPP2R5E, EBF2, HCN1, CCDC184, ZNF787, SPRYD7, AKAP3, HGS, MRTFB,
STPG1, TAF3, UBR7, RPS20, CRYZL1, ARMH4, SHISAL2B, FBXO16, GPR63, GRID1, PPHLN1, FAM13C, C22orf39, ACOT4, RBM20, IL17RB, SLC19A2, SDC1, INS, SLC25A1, DNAJC21, MAP3K21, C4orf33, ASIC3, AHRR,
SRA1, IGBP1, TCF12, SKIL, SVIP, SLC71A2, APOE, CCDC110, GATA4, EEF2, MCFD2, ADIPOR2, PLEKHG1, MORF4L1, ZSWIM5, BUD13, ATRAID, ACOT11, SLC16A3, RABGGTA, GFRA1, ACAA2, FFAR4, GID8, P3H2,
TRABD2B, TOB1, HSPA4L, TIMM17B, PCYT2, FERMT1, HSPE1-MOB4, PIPOX, PDLIM5, ALG2, FBRS, SCN3B, CLCNKA, PFN1, UPK2, CYP26A1, ALX4, SPTBN1, KLHDC7B, RELT, GATA6, SCLY, SMNDC1, LAPTM4A, TEX29,
TUBGCP5, PDGFRB, APLF, TWSG1, STX16-NPEPL1, TXNDC9, IRF1, PSMB4, FABP5, LGALS3BP, POR, SNX9, HSPA8, HAVCR2, PRAF2, FADS3, PLAA, RBM28, MVP, CCNY, CHMP1B, ARHGAP26, FHDC1, UBE2Q2P16, PSMA1,
COL16A1, RPL36A, STMND1, PBK, FHIP1B, DUSP18, EIF4H, MC5R, PLEKHJ1, RAB3C, BBOF1, CLDN16, SPATA7, MAP2K3, ZFAND5, LBX1, LYPLAL1, EDARADD, TMEM179, TTC39C, PERCC1, NBN, HPS1, HECTD3, AUP1,
ZNF234, AKR7A2, MAN2A1, MRPL40, MCPH1, SPRED3, CKAP2, PLK3, MYL11, ILDR1, KBTBD6, ZBTB6, LCP2, ZFYVE28, ITPA, CTXN1, CEACAM21, DOCK7, BEGAIN, MAGOHB, GFAP, SMARCD2, MARCHF10, POPDC1, SLC39A7,
ARFRP1, VPS50, SDF2L1, SCAND1, UPP2, PNLDC1, RND1, CNGA4, CRB2, POLR1C, RPS2, RHEB, GOLGA1, RHOBTB3, NAA38, TNFRSF1A, PANK2, PIERCE1, ZFHX3, BICRA, HERPUD2, GATA5, MYO15B, NPPB, CELF4,
MYD88, ABHD6, FBXW12, TLR1, TUBA1B, DOK6, IDNK, MRPL14, ATP6V0D2, TRIM26, SEPTIN5, ADAM19, CTNNBIP1, POLD3, MED30, MYB, XPO4, TGFB1I1, SLF2, DKK1, PSEN1, FBXL20, PPM1B, ZNF606, ARL2,
ARSI, FERMT3, LMNB1, BTBD3, TACC2, RPSA, KANK4, ZMYM2, PPID, SLC33A2, ALDOA, LAMB3, UBXN10, CERK, IGFBP7, TRIR, PDE4A, CRTAP, C2orf81, SEPTIN8, ABHD11, PCP4, C16orf86, THOC7, LCMT2,
GRSF1, OSTF1, KLC2, TAF5L, CFAP58, PRPF31, NDRG3, MPG, HTRA2, WDR74, TCERG1, CISH, FAM199X, NACAD, HOXD1, CCDC160, AP1B1, CGB2, RCHY1, KMT2B, MX2, TSR1, SPCS2, CTSK, AKAP7,
ZNF524, POLB, SLC25A27, DIS3L, QTRT1, ZFP37, ING5, TADA3, GMNC, GEMIN7, ASF1A, CACNA1E, MAD2L1BP, COX20, USP34, MYO5A, TMEM132A, SGSM1, MIB1, PHF12, SAFB, MCM6, MAD2L2, GTF2A2, KAZALD1,
SEPTIN4, NANP, DDX27, FBXO31, WDCP, UFSP1, ZNF765, CUTA, ATG4D, CCDC71L, DRC12, TAOK3, USP46, NOP9, GALR3, FUNDC1, F8, GJC1, MYBPC1, SPECC1L, NR3C2, POLR2B, CXCL3, DNAJC25-GNG10, CDK13,
PIP4P1, RESP18, IGSF22, GALNT12, ADPRM, RPP25, IFT70A, TRAV12-2, RAP1A, SLC2A10, RAPGEFL1, TBCC, GAD2, HNRNPM, TBC1D16, SNRPB2, STIP1, KANK2, FIGN, SOD2, CLCN7, PCDHB16, COQ10A, TMPO, CYB561D1,
NELL2, GNGT2, PCNX3, SPAG7, PRKD1, SPG11, SCRIB, MBTD1, PDE6B, CCNL2, DDIT4, AKNA, DDX50, MICALL2, CFAP69, PRICKLE4, STMN4, TAL1, CCDC90B, ATL3, RBM12, PRPF18, KSR1, CNTNAP3B, ADCYAP1R1,
GADD45G, TYRO3, UGDH, SPEF2, FRMD3, HBP1, CSF1, ZNHIT1, GRM2, TRBV13, DAG1, ASMTL, ZNF589, MAP3K11, MTOR, TRAV41, REEP5, ABHD2, CPPED1, SETDB2, SIPA1, F2RL1, OSBPL11, CATSPER4, NFE2L1,
UHRF2, EIF4G3, CIBAR2, DOK7, FA2H, PIP5KL1, XRCC6, ARL16, PTPN20, GLB1L2, CEP89, NCK1, PPP1R35, MEMO1, MECR, CDCP1, CRBN, SSR3, CRCP, TAF7, ELP6, AP3M2, DSN1, PLEKHH1, H2AC21,
EFCAB14, FILIP1L, TRAV5, MATK, SWAP70, CARINH, YBX3, PTRH1, PPP4R4, ASRGL1, LANCL3, IQCC, ENTPD2, PRR4, PRPF39, RPGR, ABCA7, TMEM62, ZNF764, PPM1M, COL6A2, PLAC9, IFI27L2, PSMC1, SCRN3,
EMP2, CHST1, RHBG, MAFG, VWC2, DZIP3, RBKS, KLHDC10, PTH2R, MINDY4, MKRN1, FBXW7, FIGNL1, CACNG2, OTUD5, TBC1D17, TRAV8-7, ARID3A, SMG9, NPC2, AGRN, VOPP1, AURKAIP1, DET1, SLC22A15,
PCGF3, PCID2, SHMT1, VPS72, LRBA, SINHCAF, TLN1, CENPO, CD99L2, ACER3, SNRPG, C20orf204, BCL6B, SH3BP4, DDX52, MIGA2, RBM38, CCDC106, PKP2, SLC26A6, PSIP1, NAGPA, ELP3, CORIN, FANCM,
CUL3, TUBD1, ZKSCAN8, SLC36A1, SLC16A10, TMEM14C, CCND1, TMEM42, GABARAPL1, SHCBP1, LARP1, ZSWIM8, IRF2BP1, LCN15, CYCS, RAB19, SBF2, PDE11A, TMOD1, HIP1, ATP6V0C, SLC35H1, WDR83OS, LYSET, ATF7-NPFF,
MOGS, RNF181, TRAV40, ACP6, CTTNBP2NL, SAT1, CEACAM8, MIA3, GOLGA2, PCCB, MLPH, FOXN2, LYSMD3, BLOC1S4, RHNO1, KCND3, TM7SF3, IFT81, PLP2, IFT122, PCDHB7, SLC35E2B, B3GALT4, NOS3, EBF4,
MORC2, CATSPERQ, ZNF706, FMN2, LOC102724159, ASTL, BOD1, VRK1, KRIT1, CLEC2L, ZNF581, PPCDC, AP3B1, DENND10, DCTD, CSNK2B, TRIM66, TNFRSF25, LRRC3, ARRB2, MIEF2, BIRC7, TPM3, CDH11, CLDN7,
CYB561, DENND4C, ARPP21, ZSCAN5A, TRIM16, NUP107, TMEM250, KISS1R, KITLG, PEX11G, DHDDS, PCNT, LNPK, CFAP276, HIPK3, BDP1, MTA2, C10orf90, PRPF38B, L3HYPDH, ABCA2, DTX1, CCZ1, ASIC4, MTG2,
ARL5A, MCM3, HBEGF, PSMD6, FAAP20, MON1A, LUC7L2, PGBD4, OGFRL1, ELOA, LRRC42, ZNF16, DPEP1, PLEKHA8, DHRS13, TMED1, PPIB, CHST11, MRPS31, MAK16, MSANTD3, LHX6, SPOCK2, API5, SOX5,
BPNT2, DPYSL3, MXD1, MYOM3, CRYBG2, RNF215, DPH3, SLC30A4, C1QL1, COG5, SLC46A2, EYA4, PCYOX1L, DNAH1, JAK3, PSMB3, CREB5, PIERCE2, ZNF266, VPS33A, FAM50B, SSX2IP, LMNA, SMIM10L1, CD47,
DHRS4, TTLL11, PPFIA1, TMED5, TZMP1, SAXO4, DNAJB6, FSD1, ZC3H15, BIRC2, ERICH1, CHCHD6, ACOX1, KREMEN1, LYZ, CDT1, CYP51A1, MIGA1, XRCC5, GTF3C6, CCDC88C, EXOC6B, LRRC4B, CELF6, B9D1,
ZDHHC15, HIPK1, RGL2, KIAA0825, NECTIN2, MEX3B, FBXW4, CYTL1, NOD1, PAICS, ESRRB, PIGY, SEMA5A, NRN1, JADE3, GPR137B, ISG20L2, NR2E1, CECR2, CACNA2D4, PPP2R3A, TXNDC5, CIMAP1D, FUS, CCNG2,
NEO1, COA3, CDKL5, TMEM37, CCDC159, SPOUT1, APBB2, ZNF35, GPATCH4, HDHD3, PTGIR, STC2, ADAMTS18, PHLDB1, PSKH2, GOSR2, SCPEP1, SMARCD1, ZNF865, TFIP11, RAB27A, OGFOD2, TPRG1L, DLD, CACNA2D1,
PLCB4, C7orf25, MYL12A, STAT5A, UNC45A, IGKV6-21, ENDOD1, TRPM6, SOCS5, FAR2, CELF5, GLA, IQANK1, ZFP36L2, DOP1A, EPHX4, MORC1, DNAH14, ESS2, TRIM7, TMEM115, VWCE, USB1, TMED9, ASH2L,
ZBED6, CRYL1, NXF3, BDH2, MEA1, RBM7, SPACA9, SEPTIN10, ZAR1, CHAD, RASA2, TRGV5, ILDR2, ZNF75A, GRM8, CHMP4B, SHROOM3, LZTFL1, RPL5, WDR90, DEAF1, ATP6V1B2, PARP2, TMEM181, C1orf216,
PAN2, COL9A2, TMEM200A, VPS41, SRMS, FAM241B, FAM177B, GRN, WDTC1, PCK2, MRE11, RPS25, SNRNP48, TMED8, EXOSC6, MED25, CZIB, TLE1, KANSL3, SGMS1, TRAPPC13, DCAF11, COL8A1, NRIP3, CTSF,
HMGCL, FSD1L, SDR42E1, ZNF555, FAM240C, KLHL22, AGPS, CHCHD3, PDE9A, NAMPT, ZMPSTE24, RPL12, ETS2, CCDC116, NPHP4, PCYT1A, TADA2B, GPHRA, SOCS7, SLC29A2, VANGL1, FAM182B, FASTKD3, SPOPL, SRGAP2B,
ERBB2, BTBD9, MARCKSL1, ARHGEF11, IL13, UBIAD1, HMX2, ECHDC2, BMS1, NEXN, ZFYVE19, RRS1, ZNF526, MED22, ZBTB38, EFTUD2, KMT5A, CGNL1, FRY, GPC2, FIGNL2, NCAPG, ADGRE3, TEC, MFN1,
TRAV8-4, DHRS11, TIMM8A, ZNF548, VARS2, PUM1, PHF5A, NOMO2, H2BW1, RBPMS, NINJ1, EFCAB11, EML5, PHF21A, FRMD1, GLMN, PIAS4, SLC6A9, HERC4, OXGR1, MRC2, DLG1, MBD2, PAM, FGD5,
TDRD15, PRR23B, DAZAP2, OCEL1, ZCCHC14, APOO, KCTD15, COIL, SLC18B1, CHDH, MTX2, AMPD3, ZFYVE1, THAP2, PPP1R14B, DLX4, MMUT, PPM1E, TICAM2, CEP120, GMEB1, SLC1A5, HYDIN, METTL16, TSN,
SDF4, GBP1, CARS1, RRM1, CD164L2, CHD4, SPOCK1, DHTKD1, CLSTN2, GOLM1, SMC1B, CHMP5, ERCC6L2, ZNF76, FAM227A, CYGB, ZSCAN1, H2AC6, ANXA11, LCN10, NMRAL1, POFUT3, RTKN2, HOXC9, CDH24,
LEPROT, ZFP1, KCNS3, FEZF1, ZNF669, S100A2, TATDN2, ARHGAP28, TSTD2, TRGV1, SYNGR3, TRMT61A, ZNF148, DNAJB11, RAPGEF6, PDPR, PLK1, PRRT1, KHDRBS1, EIF2B1, MAEA, MDGA2, IGHV1-45, POM121L2, PXDC1,
CSE1L, DGCR6L, DLGAP1, QRICH1, RAN, SMARCAD1, YDJC, LOC102724594, COPB2, PROM2, NBPF19, ITPR2, SOCS4, ZNF529, SLC3A2, PDCD10, GPR156, DMKN, HSPBP1, SLC67A2, ZNF425, JSRP1, HECW2, ARL4C, DCLRE1A,
ZC3H12D, L3MBTL4, RPL39, ALKBH3, NT5DC4, CASP3, ZNF707, DAB2, RANBP17, RHBDF1, RNPS1, POMC, CHST8, MIR9-1HG, BAG1, NAAA, SLC7A6OS, PRKACG, GPM6B, TAPT1, UBE2E1, ZNF281, SIRT7, GJD3, CHIT1,
CEBPG, APLP1, C1S, PLXND1, RAB18, LARGE1, CLHC1, CCNB2, KREMEN2, ZFPL1, ASAP2, SPRTN, PRKACA, MRPL30, SKA3, ARHGAP30, NEBL, B4GALNT3, RAB21, NATD1, PATL2, CRIP3, DYRK1B, FAM53A, MRPL58,
PRR19, SHC3, PKD2L2, GEMIN8, PLAAT5, FNBP1L, UBE2D3, TRMT2B, ANKRD27, ATOSA, C15orf62, ITPK1, MYL9, PPFIBP2, MAPK8, GYG2, TBC1D12, PIK3R1, BPNT1, RGS20, CMTM2, ALG3, EMC2, CRAMP1, VSIR,
AAMDC, SCAND3, USP12, GLYCTK, ZNF285, BRD3OS, PCDH8, PAQR3, NSD3, NAA80, TMEM225B, NDUFA3, ZNF624, NPTX1, COX4I2, RPA3, ALS2CL, HIGD1A, NENF, RNF19B, PYURF, ZNF18, C1orf122, C3orf85, PTGR1,
FBXO5, RAB9B, DOCK4, EFCC1, PHLPP2, HNRNPK, ZNF57, PRPF40B, GOLGA7B, TIMM17A, RNF14, DNTTIP1, RXYLT1, ANKIB1, SEL1L2, OPA1, POU6F1, MIPEP, RNF6, ZMYND15, LPL, EPHX1, CCDC78, LRP11, SGO1,
FOXA3, ESPNL, C7orf57, EGLN1, FHL2, TSPAN7, NEDD8, ZPBP2, NUDT8, CYYR1, MED6, TXNRD3, MCM5, DPAGT1, DPY19L1, DHX33, CCDC126, SLX4IP, RTP3, INCENP, SAR1B, AKAP11, SPACA1, SUFU, ERAS,
CYB5A, YJU2, VAX2, SERPINB8, MBNL3, CTRB2, TYW3, SURF2, CD81, SYNC, ZMIZ2, RAB30, UTF1, RCBTB1, ZNF74, CELSR1, DMWD, NIPAL3, SHF, TMEM203, SLC30A6, ENOSF1, MSL2, JADE1, PRKX,
TRIO, FAXC, AARD, TSNAX-DISC1, LIMD2, ZNF33B, SPATS2L, CDH15, SYNRG, PXYLP1, PDE4B, ZNF225, UPF1, PKN1, MYPOP, RDH13, RIMS1, FCGRT, FTCD, BMF, PDHB, VPS18, VPS29, CYTH2, GDA,
MAP3K4, RENBP, CPOX, EYA1, ZNF791, EXO1, VAV1, TRIM13, NABP1, INTS8, TBX20, PDIA3, RAB12, CYP39A1, GSC2, NIP7, CPSF3, ITPRID2, ZNF227, FBXO33, NOP16, APCDD1L, EXOSC7, MROH5, ARHGDIA,
SRSF1, SPEN, MPZL2, ZYG11B, LPGAT1, SLC35A1, BBS2, RMND1, OAZ2, BUD31, SEC14L5, ZNF397, SLC12A1, ZNF160, WDFY3, ERAP1, GPR19, PWP2, TMEM120B, SCAMP1, WDR18, GNG7, MARCHF2, COG1, DEPDC7,
ERI2, ELL, LONP1, SGIP1, PLOD3, SYN1, B4GALNT4, CD99, CDHR3, SLC25A20, ZBTB49, POU3F1, PPP1R1A, KIF3C, MOSMO, CHRDL1, LRRC59, RAB35, CCDC51, GTPBP3, RSPO4, CLPSL2, CPT1A, DGKZ, MTG1,
PRR36, FAM193A, KLF3, HSPB1, ZC3H13, SFT2D2, ZCCHC9, NRXN1, QPRT, GEN1, PROKR1, CISD2, NONO, VMAC, EIF4B, DOK2, TMEM158, NDUFA9, PLEK2, NPAP1, MARK4, GAL3ST4, C2CD2, GNAI2, PLXNA4,
ECE2, IHH, AP5S1, APMAP, RANBP1, ARL6IP4, ABCF1, NMUR1, PTK7, FSAF1, SRC, CBL, TEN1, MAEL, KIAA0513, RWDD4, SLMAP, MLX, CYTIP, CD44, CHML, AFG1L, EEF1AKMT3, PHF23, DUT,
SMCO4, SETD1A, GAK, SHB, FBXL7, METTL26, CASKIN1, PPP1R16B, EYA2, CYB561D2, ADGRV1, DUSP11, CNOT9, WTAP, PENK, BCL2L13, YARS2, SLC8A2, PLCB3, CEP68, NKAPD1, MARS1, NFX1, UCHL5, NDUFAB1,
IKZF4, PSMA5, TDP2, TRBJ2-3, ALPL, PIH1D2, CPVL, NTAN1, TTC22, ASAH2B, DPYD, UBR4, PPP1R3E, KIF1B, SLIT2, TGFBR3L, PAIP1, RNF43, ZNF473, NIPSNAP1, CRIPT, USP21, PARP8, THUMPD2, MIPOL1,
MRPL57, TTF2, FAM114A1, MED4, MINDY2, SH2D4A, TOP2B, PPP1R2, CDH3, TNS1, SGTA, MOGAT1, KIAA1549L, HES6, OXTR, PIM3, RPL18, GNPDA2, ZSCAN2, PLEKHM3, THBS1, EMC6, LAMC1, DNAAF5, SF3B6,
ZNF618, BAG5, ABCC4, EFEMP1, TLE4, LITAFD, UTP18, ZNF511-PRAP1, SLC30A5, ZFYVE16, MAT2B, AGO2, TRIM14, ZNF668, CDPF1, RASSF10, SLC25A21, ATP9B, GPI, COL27A1, OTUD3, H2AZ2, CLPP, LCAT, FYTTD1,
MARCHF1, MAP7D2, SNX19, GNPTAB, STX18, PPP1R3C, PDE7A, BCL7B, KIAA0930, FDXACB1, MCOLN2, EEF1AKMT2, GTF2IRD2B, AQP11, ZNF385D, RMND5A, PLIN3, CYP2E1, KLRC4, NLN, EPB41L4A, MCM8, DOP1B, PTPRF, FRA10AC1,
CCDC157, ZBED1, CNPY1, SOAT1, PAN3, H1-3, NCAN, CDCA3, NDUFB5, RNASEK-C17orf49, DLC1, SORCS1, CCDC134, INPP5D, SYNE2, IL12RB2, HCST, UBAC2, TMEM97, TGS1, SKA1, B3GAT1, IDE, BLOC1S1, NUP88,
CXorf66, INHBB, ZNF788P, SLC5A5, FGFRL1, GNS, TBC1D13, ZNF805, CD46, VGLL2, PLOD2, RAF1, GABRA2, TENT5C, NFATC2IP, HMMR, ANKRD36B, CCDC175, POFUT1, EEFSEC, AFG2A, CFAP251, MALRD1, PPM1G, DHCR7,
PHTF2, PITPNB, LEFTY1, NMB, TMEM63C, FLNC, IQSEC2, CSKMT, FBXO11, CD2BP2, EXT1, CLMP, MARCHF6, UTS2R, UXS1, PET117, HTR4, KCNIP2, AHCYL2, H2BC12, C3orf49, SLC23A2, ATP5MC2, TBCEL, AHDC1,
RNF24, SMAD5, FTO, PRSS27, FOXL3, MACROH2A2, CPXM1, BRSK1, ZNF189, SLC34A1, TET3, ANKRD40, PPM1D, SHISA3, P4HTM, C1QBP, HARBI1, ZFP41, STRN, H2BC17, POLG2, LSR, ITGB4, SAXO5, PGLYRP3,
RPS8, PML, ZNF583, ZNF143, UNC5D, PRUNE2, NUCB2, EHF, LMX1B, ZNF33A, RASSF2, SHISA2, GLUD2, FBXO47, FANCI, RPL7, SASS6, MPC1, TSKU, ATP5MF-PTCD1, RAB33B, ANKMY1, NDUFA2, DHX38, AKAIN1,
PYROXD1, YOD1, TNPO1, TNKS2, POLG, CSTF2, PKM, GALNT9, KTI12, TRAM1L1, PCBP3, NPY2R, AAK1, GP1BB, DNAJA2, ASCC3, CCNI, NOAZFP, CD320, NDOR1, MAPK4, LRRC32, SCML2, EXOC3L1, IFNAR1,
HTR1A, FHIP1A, ZSWIM6, ZZEF1, NYAP1, TMEM266, CYB5R3, AARS2, SLC37A3, MTERF4, ZGPAT, GARRE1, PTPN13, SFMBT2, LSS, CITED4, RAB6A, ZDHHC3, ZNF106, ATP6V1G1, NUP93, MEGF11, CYP4A11, SULT1A2, GCSAML,
MOV10L1, CEP76, INHBA, ARHGAP6, H1-1, TMEM106B, VAC14, SNX3, PLGRKT, SLC30A9, CLIC1, CNKSR1, PARP14, POU2AF1, FRAS1, EIF1, CCNA1, ATF7IP2, RAB31, KLK2, MMS19, TMEM44, ZNF516, CAPS2, SOD1,
ELMO3, RALGAPA2, PRDM8, PRCD, TDH, BHLHA15, WDFY1, HPS4, MED29, ERRFI1, CCDC169, PTGFRN, DDX56, PCSK9, MAP4K5, SIDT2, PBX3, PGAP4, WTIP, PLEKHD1, DEF6, PGPEP1L, CCDC18, C1orf198, CASTOR2,
CDK8, SAP25, FHAD1, NOA1, OGFR, FOSL1, PDSS2, KRABD3, SFXN4, CCDC17, HSPA2, PFKM, PTH1R, CRACDL, PROCA1, KRABD2, MAIP1, TFEB, CBARP, ABCD3, COX14, SAGE1, CDIN1, CLUL1, CT55,
NAE1, ELP1, PDGFRL, CIDEA, OBSCN-AS1, TSC1, CEP85L, PLXDC1, RIC8A, TESK2, RGMA, IMPG1, CDC14B, SCN3A, NRARP, PSMD5, PRP4K, CBLL1, GSTA4, ABCG1, ATP2B4, ATXN7L3B, TRMT1, SYT2, PRKRA,
QKI, PARP9, EVC, NUDCD1, PARP3, AANAT, ID3, CHCT1, TMEM177, BLTP2, AJM1, BOD1L1, PEDS1-UBE2V1, TRAF2, MFSD6L, PIGB, PHRF1, LOC112694756, SUCO, CPLANE2, ERLIN1, POP4, PPP3CB, CXCR6, CASP4,
RRP1, SLC7A6, JTB, ELOVL2, GK5, RNH1, ZNF322, GABPB2, RNF19A, WDR37, RNF144A, SLC5A3, TAFA2, MAGI3, TRIOBP, PPM1J, FKBP8, VPS13A, UBP1, GALR1, PTTG1, ZNF611, VRK3, TNIP2, MUTYH,
MERTK, HIKESHI, CHP1, ZSWIM7, PECR, LARP1B, KIAA1549, CD14, ADAM15, EFHC1, TBKBP1, C1orf74, CILP2, FAM219B, ZNF814, RFWD3, RSPH4A, KLHL27, VAT1, FBXO45, ATP6V1G2, ZBED11, ZPR1, IFNGR1, ATP11B,
EXOC2, DDX23, KCTD20, CTNNBL1, GALC, DDI2, ZNF792, KCNH8, BIRC3, ANKRD34A, PEX10, PEX6, BCL6, COX11, ACD, RNF40, AP3D1, RUBCNL, EIF2B4, NAV1, HIRIP3, MOB1B, SLC66A1LP, FBXO44, TNFAIP8,
ANKDD1B, RPS3A, PSG6, RAB11FIP2, AGAP1, PROB1, ING1, ETFBKMT, NDST2, ERG28, TM2D3, DYRK4, PRDM5, NDUFA8, SLC45A1, INTS9, SLC26A5, ZEB2, EIF3G, YPEL2, COX19, TMEM91, HOXA10, IMPA2, DVL2,
TBC1D2, CALU, METTL3, N4BP3, ZNF573, NAP1L5, IRX1, P4HA1, LIMS2, PIGA, NUDT4, KCNA7, TSPAN5, ARMC6, ZNF501, TMEM145, TULP3, ALDH1L1, CEP20, GALNT16, DIP2C, SLC35C1, ZDHHC6, TMIGD2, TIFA,
ORC2, PLTP, TAF13, QTRT2, TNFRSF14, SPSB4, CNNM2, ARPC1A, RNF217, DRC10, IKZF2, RPL38, HSD17B12, HCAR1, PHYHIPL, PHOSPHO2, NIPA2, CENPU, RUFY1, CYBA, ARFIP1, XTBD1, DMXL2, R3HDM2, TTLL6,
ABAT, DGKE, TRAV26-2, COPS8, SLC7A7, FHOD3, GALNT18, ZNF502, SDHAF4, ODR4, PER1, MLLT1, MSI2, ZNF467, GGACT, CCNJ, SH3GL3, ABR, ANKRD7, SEMA5B, GRM7, CORO2B, YRDC, PYY, LYRM4,
TIMM29, CLPTM1L, SLC38A9, CADM2, PET100, HJURP, ZC3HAV1, PDZD8, ARHGAP45, CIMAP1B, GGT7, SIX1, SLC44A2, CCNB3, RHOB, MKNK2, SRI, FREM3, HMGA2, POLR3A, UBE2C, DUSP16, CLDN1, SFXN2, TMEM269,
GABBR1, ZC3H14, ZFAND2B, TEX13A, SYT3, WDR53, PSMB2, PUM2, MTHFSD, TSHZ3, PSMA8, BBS4, LMF1, TTLL13, LNPEP, ASB3, CLDN10, PIGG, TMEM14A, RPL29, KCNN4, ATP1B1, PHF7, BTG2, YJU2B,
TERT, PHLPP1, ZNF704, WNK2, MMP17, C6orf47, ORC5, CLCN2, KLC4, PRPH, UAP1, NDFIP2, PROSER1, AK1, RGS12, VCF2, OBSL1, ATP5F1E, MYRIP, PINLYP, ARAP3, LRRC8C, CAMSAP2, MASP2, ASAP1,
TOP6BL, LAMTOR2, TMEM143, TRPM2, ZNF655, SEPTIN11, THOC6, MKS1, CA4, RRP7A, KGD4, PALM3, CREBZF, ZNF567, PMPCB, DDX25, FAABTP, PRODH2, EXOC1, ETS1, RIOX1, CMTM1, ZNF613, PTPRN2, CAPRIN2,
TIMM21, SUGT1, FNDC5, IGLV9-49, SPSB1, GPR143, MRPL51, CACNA1B, ZNF394, KDM2B, TENT5D, PIM1, SELENOF, SLC22A4, BCAT1, TTC13, ATP10A, NAA15, NKX3-1, SLC38A2, INSIG2, SLC43A1, ANOS1, CFAP119, TTLL3,
ABHD17B, TTC5, ZBTB18, ZNF860, PFDN2, GUCY1B1, MSN, ITGB7, CDC25B, ERICH6, MYDGF, MT1X, DGUOK, ADA, GPATCH2L, CYP20A1, PHF19, NBPF1, LCTL, HTD2, CCDC144A, THOC5, AZIN2, SPIN3, TMED3,
MUL1, ITGB1, CNTNAP5, H3C1, EDC4, ABHD3, CACNA1C, RHOF, FZD2, LOC102723971, SLC29A1, PSMC2, SLTM, ZNF620, RPL27, WDFY2, BAZ2A, ANKRA2, MISP3, POLA2, CGGBP1, RANGAP1, FBXO7, PAK1, C14orf93,
SLFN13, UBL4A, MTPN, CAMK2D, SLC31A1, IWS1, PPP2R5A, TM4SF18, GRHL3, TRIM9, SLC44A1, SERTAD4, VWA3B, EPPK1, ZNF691, COX18, FCRL2, ERC2, TPM2, TRAPPC4, RHOQ, ATP6V1D, SLC22A14, LAMA5, SCN1A,
ENPP3, H2AZ1, INO80, NLRX1, HPF1, SSTR2, CHRND, GPR162, CRIP2, PDS5B, SURF6, CHN1, PTGES3L, MSX1, UBE2A, RHOBTB2, PPP4C, WIPI2, AMFR, IL19, ANO8, RABL6, DYNC2H1, CACNA1A, TARS3,
SVIL, VASN, RPRD2, RPIA, PRPSAP1, PSMG1, STAC2, DBNDD1, GPLD1, ANKRD33B, ZFP91-CNTF, HNRNPL, MRPL11, TTC23, RTN2, SELL, KCNC3, PTPRA, THRAP3, RGS17, LEKR1, SLC9A4, PTRHD1, SARAF, ZNF302,
ATAD3C, PPP3CC, PCDH1, NICOL1, ARHGEF37, PRMT5, AHNAK2, SUPV3L1, HRAS, CCPG1, SHPRH, FAS, FAM149A, RUVBL1, KCNH1, GMPR, CRYBA2, ADGRA1, PYCR3, FCGR3A, BTG1, VMA21, MTF2, TBR1, TCAP,
PTPN21, ANPEP, LMLN, POLR2J2, SNAP91, SNX27, GK, NMNAT1, RHBDD1, LOXL4, POLDIP2, NUP210, KCNH6, EPB41L1, NACC2, EN1, LGI3, NIT2, CGAS, SH3RF3, OIP5, UBR1, HOXA7, EGLN2, NPIPB9,
NPTXR, WDR83, KLF14, RALGDS, ARL8A, FXN, GPATCH8, USP53, CCDC57, TUT7, PPP6C, SKIC3, AXL, SFRP5, CCT3, SNAI1, THAP8, SCARA5, DCAF13, PIGX, ZBED4, CUL9, MMD2, ELAVL3, LCN8,
TPR, INO80D, CHRNA5, FAHD2B, FOXA1, ABI1, TMC8, ZNF487, OCIAD2, IGLV3-9, ME2, CCSER1, FNBP4, CIRSR, GLIPR1L2, FBXO28, PIK3C2A, TM7SF2, TESMIN, WDR45B, ZHX2, CAPN1, PRIMPOL, RBFOX3, SPC24,
PPP2R5B, PPDPF, SCAMP4, H1-2, TMEM47, MYO15A, SNX17, USP4, MIEF1, CENPV, POLQ, SNX6, NTNG1, SPA17, ZMYND12, ALG5, RNF39, TMEM141, NFKBID, NOP2, GRM4, MAPKAP1, HMGB2, NAA30, RLIG1,
TGIF2, COX6B2, MYOM2, CAPRIN1, PEPD, E2F2, INTS12, SLC35A2, HDAC5, COPS4, COX10, USP36, SHLD3, DACT3, ARHGAP12, PLA2G15, ADGRE2, RETSAT, C15orf61, CPLANE1, ZNF662, HBS1L, IRX5, BCL3, MLF2,
PNISR, RBM15, B3GNT2, FBXO4, ARF6, SYT8, NKIRAS1, HNF4G, AADAT, FLYWCH2, CCAR2, MPPED1, GTF3A, SSB, SAMD11, TAF1B, MBD3, IGHMBP2, DPP4, ZMYM4, PIGC, ZNF70, VPS54, MSH6, ANAPC11,
HMBOX1, CDR2L, C19orf47, ARL15, ADCY2, ANAPC13, LRP8, NR3C1, RPRML, ZNF710, BTBD10, HOXB3, NOS1, ZNF248, SLC22A31, VKORC1L1, PRR15, HEYL, PRRC2A, WAC, PVR, ADCK5, LAPTM4B, PROSER3, TMOD3,
ZNF513, ADAMTS20, IKBKG, EHD2, CENPA, BAG6, DHX16, ERFE, MRPL41, UQCRC1, GPR68, ACADSB, TMCO1, ESAM, ERI3, CSRNP1, DPM2, NDUFAF8, NDUFB2, NUP155, PLEC, ROM1, SNRNP70, LHB, BPTF,
FKBP7, CLVS1, SYNPO2, TMEM52, SCARF1, HYLS1, WNT5B, ETNK2, POLR2C, RTL8A, ANKRD13B, LRATD1, DPY30, DGCR2, NOTCH1, THUMPD3, SIPA1L1, SCRT1, TSC22D2, TBC1D31, TNFRSF21, ANKRD13A, CDKL1, CCDC127, PPP1R9B,
ACTL8, MIS18BP1, PXK, SIRT4, MFAP2, CRY2, TRAV3, ZNF783, RAD54B, TIGD3, PIAS2, CAP2, TEAD1, ZNF34, PRPF3, VARS1, SPAG6, ZNF174, ETFRF1, EEF1AKMT4, TFR2, SHOX2, MRGPRX4, GPX4, NDUFA11,
CIBAR1, SAP18, ACTR10, TMEM69, AMOTL1, PDE6D, EED, CHMP6, FAM53C, SCRN2, ALDH7A1, GTPBP2, AQP5, SLFN12, RIPOR3, WDR77, ENO1, COBLL1, YEATS4, CHMP4C, SRP68, GOLGB1, FBXO43, LRIF1, ADAMTS3,
CHURC1-FNTB, TLR2, APEX1, CHCHD7, CTXN2, GNPDA1, YIPF1, RAB8B, CARMIL3, CNPY3, GPR21, RBP7, PPIL2, KDM3B, POC1A, MRPS26, GAL3ST1, R3HCC1, RASL11A, STK32B, ZFP69B, ZNF891, PPP1R12C, SLC32A1, CNPY2,
VNN1, PAPOLA, COPA, STRIP1, FIRRM, TBPL2, SUSD6, LYPD6B, NPM2, SERPINB1, SLC29A3, ZNF569, LTAP1, LZIC, WDR19, PCDHB14, ANK1, ATG13, MAG, TEPSIN, SORL1, DNLZ, DIPK2A, TBC1D7, PAX8,
PIK3CB, WBP2, RUNX2, ANO3, ITGB5, ARPIN, NPLOC4, BCAR3, ASPSCR1, CHEK2, PXMP4, KIFC3, SIGLEC15, MST1R, EIF4E1B, ABCG2, HYAL2, TTLL1, CPNE5, MYL6B, STK35, LPXN, WBP1, RNPEP, GREB1,
STRN3, BACE1, KRR1, SLC4A5, GSR, INPP5K, GABRD, PHF8, STAG2, TRAP1, NAXE, LHX9, ACSBG1, RCC2, GPR108, USP5, RPL14, E2F3, KIF14, ZNF410, NTNG2, KHDC1, MAPK14, CATSPERE, C19orf44,
VCPIP1, BRD2, CASZ1, MSI1, U2AF2, TMEM50B, SLC25A24, CDC14A, CLP1, SLC6A5, ZSCAN22, CCDC102B, HNRNPR, EPHA2, PTPN11, TCF4, C2orf76, DOHH, PITPNA, TMEM229B, WNT3, SLC41A1, BCAM, C5orf34, SOX6,
EFCAB13, ZFAND1, RIGI, CDHR1, AJUBA, GPRIN2, STK31, BTBD8, IFT57, PRPF38A, DKKL1, EI24, IMP3, GAA, CHST14, SYTL2, FOXM1, INO80B, KLHL7, LRRC7, RSF1, UBL5, SEC24D, SRSF11, SLC2A8,
CTXND1, INSYN2B, JDP2, RFTN1, MEF2A, STARD13, RPRD1A, IFT52, ELN, AOC1, STARD10, ZNF416, DCLK3, PRLR, CFAP184, PAXX, YEATS2, CPSF6, PPP1R3F, MGAT4A, COQ8B, GPX1, TNKS, NDUFA12, SLC38A12,
AP1S1, HTR5A, RAP1GDS1, SNX25, NSUN6, METRNL, SYNJ2, TGFBI, FOXRED2, ARPP19, BSCL2, ITPKC, SEC61A1, JMJD4, ZNF337, CTDNEP1, ZSCAN16, SHFL, SALL1, SIN3A, INSRR, NDEL1, COXFA4L2, RTN4RL2, PMEL,
B3GNT3, SIM2, AIF1L, EAF2, NIM1K, SNX14, GPBP1L1, AKR1B15, FAM3C, CALHM6, SLC2A5, U2AF1L4, MPLKIP, CDK4, SLC39A14, BRCA2, MCU, U2SURP, IPO7, RBM8A, TAC1, H2BC26, CPEB4, NBPF9, C1RL,
SAP30, PRMT7, ENTR1, LRRC1, SAMD4A, TRPS1, TRAK2, CAMSAP3, CACNA1H, FANCG, BBIP1, ZFYVE21, FJX1, GCGR, PTGER4, ARF3, SPAG4, SLC35G2, LRRC8B, KMT2A, SH3BGRL2, TWNK, SREBF1, GEM, TBPL1,
TDRD7, SHTN1, PCDHB11, PHACTR3, ZNF217, GFM2, HIBCH, FADS2, MRPS28, NAT16, PCOLCE2, OSBPL5, ZNF527, NR6A1, TRBV7-6, HSPA6, INPP5E, SLC16A14, VSTM2B, RBL1, MTNAP1, ULBP1, NDUFS8, MCOLN1, ALOX5,
ARHGAP11A, GPR12, ETNK1, KCTD1, ADAM9, FAM162A, TPP2, EPM2AIP1, ZNF594, ASCC2, SETDB1, SHE, PRR20D, FGF12, FCRLB, MYSM1, BHMT2, C3orf70, LBH, SOX8, AGPAT2, TRIB1, RASL11B, ZNF219, POGK,
AARS1, RIN1, EXOC4, ZNF701, ARL4D, SLC16A9, PSPH, TMEM170A, CPLX1, CASTOR3P, EFCAB7, PBRM1, IL17RD, EPHX3, NCKAP5L, TIGAR, HSD17B1, PIWIL1, PLCG2, LUZP2, CDKN2C, PCLO, CTTN, ZNF717, LARP4B,
PPOX, RND3, CCDC68, TDRD10, APOBEC1, PPP1CC, MYZAP, PIWIL4, MSLN, SLIRP, VIPAS39, TFCP2, ISM1, SRPK2, CARHSP1, DCLRE1B, UVSSA, DSCC1, PFKP, GOPC, TSC2, TSR3, PNPLA4, ZNF800, ERCC3,
EPRS1, SIK3, EPS15, TBXAS1, FAM120B, CFAP61, PCDHB3, C1orf21, PURG, MGA, CEP57, TCF20, NECTIN1, RFC2, CHCHD5, TBX3, HCCS, YES1, TET2, PSME1, KBTBD2, ZNF23, DBR1, PABPC1, RNF103,
CAPN13, POLR2D, NOC2L, NDUFS3, LAMA3, EIF2AK2, HOXD10, TAF11, RGS9, PHF20L1, CENPS-CORT, PRKDC, PANX2, MAP3K12, TFDP1, EEF1G, PEAK1, SLC16A6, ZZZ3, FSCN1, SFTA2, TCP11L2, E2F1, CHD8, ANKDD1A,
KHNYN, BTNL9, CDS2, LRFN4, PAAF1, R3HDM4, ADAMTS9, SLC25A12, TMEM127, CTBP2, EIF5A2, TUBB8, GPATCH1, POLM, MTERF2, SMARCA5, FAM120AOS, OPRL1, ENOPH1, ZFHX2, UBA6, CDK1, RPS6KA2, GNB2, PUF60,
KIAA1143, SREBF2, MAPK1IP1L, ARHGEF3, VAMP7, AIMP2, NPC1, ATP5F1A, FOXQ1, MCMBP, PPP1R15B, GPR3, H2AC11, COX7C, CHCHD10, HOXD9, SUCLG1, UHRF1, RIPPLY2, C10orf143, RPL7A, IL17REL, AK7, VPS26A, SMIM20,
ZMYM5, SLC35E3, BMERB1, CBLN4, PTK2, IL13RA1, BMPER, LAMTOR4, RNF31, DTD1, FAF1, LENG8, PABPC1L, SLC19A1, DENND2C, CABIN1, PPP1R9A, MBOAT7, NSMCE4A, TRIM28, AWAT2, NEK4, PIBF1, SLC30A2, C21orf91,
GABRA5, SH3D19, HMGB3, TRPV4, UACA, FXYD6, TIMM23B, DEPDC4, NOL8, ANKRD53, GSAP, EDF1, RPUSD1, ZNF497, ARIH2, CGN, RPL13, AMZ2, RIBC1, SBK2, MYOD1, CDAN1, PDK4, KATNBL1, SEC14L4,
VN1R2, MIER3, CCNA2, PRAG1, DCP1A, RNF187, MCL1, ZFP28, DNM3, RBAK-RBAKDN, CELSR2, SHC2, LRWD1, CBX2, POLDIP3, TPI1, COG2, SF1, NOP10, TLCD3A, CSTF2T, PKMYT1, PROCR, DPP3, FBXO27,
GRK6, CBFA2T3, SULF2, SNIP1, SIN3B, FAM131A, AXIN2, PFN4, ATG2A, CFAP46, BTG3, NAV2, ABCC11, NFIB, ZBTB14, ZKSCAN4, BCKDHA, PRRG1, UPP1, FOXL1, ASB1, EEF1AKMT1, CHRNA6, FAM217B, IGSF3,
TMEM138, EPHA4, RPP40, FAM171A1, PLAAT3, GADD45B, CYP1A2, VTA1, HOOK3, ZDHHC17, RORC, ZNF875, AIRIM, MEST, HADHB, HELZ, BSN, CR2, ENHO, PATZ1, CLTC, MANEAL, ARL1, FAM177A1, DHRS12,
RPRM, ZNF414, GH1, VCPKMT, GLCE, SCAF4, MRPS25, TAF15, ITGB3BP, C2CD4C, DUSP10, RNFT1, TGDS, EXOC8, SRCAP, CCDC149, DHFR, HVCN1, CD300LG, ZNF506, RHOJ, HINFP, CORO6, EVI5, PPARD,
MED17, ONECUT1, TNRC6B, ISL2, MIF4GD, TIMELESS, MLST8, NAA40, ATP1A3, RPL28, KCNA3, SEC23A, ZFX, IER5L, CDK16, SLC30A8, STAM, NAA60, ITIH5, LAMB1, NTAQ1, GNPNAT1, KLHDC4, HSPG2, ACP2,
ACTR1B, CCDC87, DRAP1, ENDOV, PERP, ERGIC3, NT5C1A, SMCHD1, LRAT, TMEFF1, RAP2B, ASCC1, SAMD12, NEIL3, PGBD3, GUCY1A2, CCDC25, TMEM185A, DMGDH, PTGES2, NPNT, BRAP, SETD6, RNF111, GOLGA8A,
PRKAA1, CCDC12, METTL8, PRKAG2, CREM, MINDY3, MED13L, CCDC180, LRP4, MCF2L, FBXO3, HMX1, CEP295, ETV3, ALCAM, RABEPK, PQBP1, TTC27, RGS16, SBF1, MSL3, KCNJ3, PIGZ, F3, TBC1D10A,
DLL3, TIMM44, CYP2R1, ARHGAP23, TUBGCP6, ACSF2, WHR1, EIF5B, RBMS1, INPP5A, PRKAG1, STMN1, SCGB2A1, AP4B1, RPS6KA1, GIMD1, MTHFD2, GIGYF1, DAP3, CD2AP, ZNF19, TTC1, ZNF585A, RBBP5, USF1,
TRPV3, CWC27, PLAC1, CHADL, NFIC, RSRC2, LMO7, ARK2C, TRAV9-2, MYO1H, FAM89A, STAG3, PSMA4, PLAGL2, TOE1, TOR3A, ATP11C, OXCT2, IGSF9B, PIGO, GDAP1L1, DNMT3A, WDR36, SYCP2, ANKRD17,
UBXN11, METTL5, MIMS1, HOXB2, IFTAP, FLYWCH1, STX2, KDM1A, ATXN7L2, PDK3, PDZD7, DPH7, HESX1, CNPY4, PIP4K2C, CLCN5, ATN1, OGA, DGCR8, XRCC2, CYB5D2, UBE2B, PHYH, MIIP, IRF3,
STAU1, RGS14, RYR2, CENPE, CACNA1S, CCER1, CTTNBP2, KIF15, GPX8, BIK, UQCC5, ACTA2, ATP10B, ZNF713, STK33, TRDMT1, FNDC10, POMT1, OSGEPL1, MACROH2A1, RGPD8, ATPAF1, GOLGA7, GGH, ZBTB17,
TSSC4, RAD18, EML3, ZNF426, ZNF428, SIX6, ARHGAP10, MAP4K1, VIPR1, HECTD2, ODC1, TEX30, SCNN1A, CDK5R2, CDIPT, SULT6B1, SLC1A1, CEBPB, ZNF587B, PREX1, MMP11, PRIM1, RBM34, UNC5CL, TAB1
